Disease: primary open angle glaucoma
Species: Mus musculus
Database: Alliance of Genome Resources disease annotations
Description: An open-angle glaucoma that is characterized by the absence of any apparent obstruction of aqueous outflow through the trabecular meshwork with gonioscopy, but often with elevated intraocular pressure.
Identifier: DOID:1070
Synonyms: chronic simple glaucoma; POAG
Parent terms: is a open-angle glaucoma
Child terms with annotated genes: juvenile glaucoma (2)
Evidence codes: IEA electronic annotation; TAS traceable author statement

Associated genes (42):
- Acvr1 (activin A receptor, type 1): implicated via orthology, IEA based on ACVR1 (Hsa)
- Adipoq (adiponectin, C1Q and collagen domain containing): implicated via orthology, IEA based on ADIPOQ (Hsa)
- Adrb2 (adrenergic receptor, beta 2): implicated via orthology, IEA based on ADRB2 (Hsa)
- Apoe (apolipoprotein E): implicated via orthology, IEA based on APOE (Hsa)
- Asb10 (ankyrin repeat and SOCS box-containing 10): implicated via orthology, IEA based on ASB10 (Hsa)
- Bdnf (brain derived neurotrophic factor): marker via orthology, IEA based on BDNF (Hsa)
- Cav1 (caveolin 1, caveolae protein): implicated via orthology, IEA based on CAV1 (Hsa)
- Cav2 (caveolin 2): implicated via orthology, IEA based on CAV2 (Hsa)
- Cdkn1a (cyclin dependent kinase inhibitor 1A): implicated via orthology, IEA based on CDKN1A (Hsa)
- Col6a3 (collagen, type VI, alpha 3): implicated via orthology, IEA based on COL6A3 (Hsa)
- Cyp1b1 (cytochrome P450, family 1, subfamily b, polypeptide 1): implicated via orthology, IEA based on CYP1B1 (Hsa)
- Edn1 (endothelin 1): marker via orthology, IEA based on EDN1 (Hsa)
- Efemp1 (epidermal growth factor-containing fibulin-like extracellular matrix protein 1): implicated via orthology, IEA based on EFEMP1 (Hsa)
- Eln (elastin): marker via orthology, IEA based on ELN (Hsa)
- Esr2 (estrogen receptor 2 (beta)): implicated via orthology, IEA based on ESR2 (Hsa)
- Glul (glutamate-ammonia ligase): marker via orthology, IEA based on GLUL (Hsa)
- Gstm1 (glutathione S-transferase, mu 1): implicated via orthology, IEA based on GSTM1 (Hsa)
- Gstm2 (glutathione S-transferase, mu 2): implicated via orthology, IEA based on GSTM1 (Hsa)
- Gstm3 (glutathione S-transferase, mu 3): implicated via orthology, IEA based on GSTM1 (Hsa)
- Gstm6 (glutathione S-transferase, mu 6): implicated via orthology, IEA based on GSTM1 (Hsa)
- Gstt1 (glutathione S-transferase, theta 1): implicated via orthology, IEA based on GSTT1 (Hsa)
- Gucy1a1 (guanylate cyclase 1, soluble, alpha 1): implicated, TAS (Gucy1a1<tm1.1Brou>) PMID:23527308
- Lamb2 (laminin, beta 2): implicated via orthology, IEA based on LAMB2 (Hsa)
- Loxl1 (lysyl oxidase-like 1): implicated via orthology, IEA based on LOXL1 (Hsa)
- Mbl2 (mannose-binding lectin (protein C) 2): marker via orthology, IEA based on MBL2 (Hsa)
- Mmp1a (matrix metallopeptidase 1a (interstitial collagenase)): implicated via orthology, IEA based on MMP1 (Hsa)
- Mmp1b (matrix metallopeptidase 1b (interstitial collagenase)): implicated via orthology, IEA based on MMP1 (Hsa)
- Mmp9 (matrix metallopeptidase 9): implicated via orthology, IEA based on MMP9 (Hsa)
- Myoc (myocilin): implicated via orthology, IEA based on MYOC (Hsa)
- Nos3 (nitric oxide synthase 3, endothelial cell): implicated via orthology, IEA based on NOS3 (Hsa)
- Ntf5 (neurotrophin 5): implicated via orthology, IEA based on NTF4 (Hsa)
- Ntm (neurotrimin): implicated via orthology, IEA based on NTM (Hsa)
- Ogg1 (8-oxoguanine DNA-glycosylase 1): implicated via orthology, IEA based on OGG1 (Hsa)
- Opa1 (OPA1, mitochondrial dynamin like GTPase): implicated via orthology, IEA based on OPA1 (Hsa)
- Optn (optineurin): implicated via orthology, IEA based on OPTN (Hsa)
- Pon1 (paraoxonase 1): implicated via orthology, IEA based on PON1 (Hsa)
- Sod2 (superoxide dismutase 2, mitochondrial): implicated via orthology, IEA based on SOD2 (Hsa)
- Thbs1 (thrombospondin 1): implicated via orthology, IEA based on THBS1 (Hsa)
- Tlr4 (toll-like receptor 4): implicated via orthology, IEA based on TLR4 (Hsa)
- Tnf (tumor necrosis factor): implicated via orthology, IEA based on TNF (Hsa)
- Trp53 (transformation related protein 53): implicated via orthology, IEA based on TP53 (Hsa)
- Wdr36 (WD repeat domain 36): implicated via orthology, IEA based on WDR36 (Hsa)

Further genes annotated to more specific terms (1):
Pax6
